Organism: Homo sapiens
Source: Harmonizome dataset GO Cellular Component Annotations 2015
Set type: cellular component

Genes (23):
- WIPI2 (WD repeat domain, phosphoinositide interacting 2)
- WIPI1 (WD repeat domain, phosphoinositide interacting 1)
- VMP1 (vacuole membrane protein 1)
- MAP1LC3B (microtubule associated protein 1 light chain 3 beta)
- GABARAPL1 (GABA type A receptor associated protein like 1)
- GABARAPL2 (GABA type A receptor associated protein like 2)
- MAP1LC3C (microtubule associated protein 1 light chain 3 gamma)
- ATG101 (autophagy related 101)
- NBR1 (NBR1 autophagy cargo receptor)
- ATG2B (autophagy related 2B)
- ZFYVE1 (zinc finger FYVE-type containing 1)
- TRAPPC8 (trafficking protein particle complex subunit 8)
- BECN1 (beclin 1)
- MAP1LC3A (microtubule associated protein 1 light chain 3 alpha)
- ATG13 (autophagy related 13)
- SQSTM1 (sequestosome 1)
- MAP1LC3B2 (microtubule associated protein 1 light chain 3 beta 2)
- ATG9A (autophagy related 9A)
- ILRUN (inflammation and lipid regulator with UBA-like and NBR1-like domains)
- ATG2A (autophagy related 2A)
- ATG7 (autophagy related 7)
- ULK3 (unc-51 like kinase 3)
- GABARAP (GABA type A receptor-associated protein)

Set: pre-autophagosomal structure
A punctate structure localized in the vicinity of the vacuole that is required for the formation of autophagosomes. (Gene Ontology, GO_0000407)
Link: http://amigo.geneontology.org/amigo/term/GO:0000407
